# GRK6 (G protein-coupled receptor kinase 6)

Organism: Homo sapiens
Source: KEA3, mentha library
Content: binding partners from mentha

Interacting proteins (28):
- ADRB2 (adrenoceptor beta 2)
- CCDC8 (coiled-coil domain containing 8 subunit of 3M complex)
- CD83 (CD83 molecule)
- DDB1 (damage specific DNA binding protein 1)
- ENDOG (endonuclease G)
- FSHR (follicle stimulating hormone receptor)
- GOPC (golgi associated PDZ and coiled-coil motif containing)
- GPR183 (G protein-coupled receptor 183)
- GRK5 (G protein-coupled receptor kinase 5)
- GRK6 (G protein-coupled receptor kinase 6)
- HSP90AA1 (heat shock protein 90 alpha family class A member 1)
- HSP90AB1 (heat shock protein 90 alpha family class B member 1)
- ITGA5 (integrin subunit alpha 5)
- KCNIP3 (potassium voltage-gated channel interacting protein 3)
- MANSC1 (MANSC domain containing 1)
- MLF1 (myeloid leukemia factor 1)
- MMS19 (MMS19 cytosolic iron-sulfur assembly component)
- NOLC1 (nucleolar and coiled-body phosphoprotein 1)
- NR4A1 (nuclear receptor subfamily 4 group A member 1)
- PRSS23 (serine protease 23)
- RCVRN (recoverin)
- RUBCNL (rubicon like autophagy enhancer)
- SHMT2 (serine hydroxymethyltransferase 2)
- SNCA (synuclein alpha)
- SNCB (synuclein beta)
- SNCG (synuclein gamma)
- TBXA2R (thromboxane A2 receptor)
- TNFRSF1A (TNF receptor superfamily member 1A)
